# secondary alcohol metabolic process

Organism: Mus musculus
Source: Gene Ontology annotations
Aspect: biological process
Evidence codes: IEA electronic annotation

The chemical reactions and pathways involving secondary alcohol.

Genes annotated directly (1):
- Sqle (squalene epoxidase): involved in, IEA

Further genes annotated to more specific terms (120):
4933405O20Rik, Abca1, Abca5, Abcg1, Acat2, Aco2, Akr1d1, Angptl3, Aplp2, Apoa1, Apoa2, Apoa4, Apoa5, Apob, Apoc1, Apoc3, Apoe, Apof, Apon, App, Arv1, Cat, Ccdc3, Cebpa, Ces1a,
Ces1e, Ces1f, Ces1g, Cftr, Ch25h, Cln6, Cln8, Cnpy4, Cyp11a1, Cyp11b2, Cyp1a2, Cyp27a1, Cyp39a1, Cyp46a1, Cyp51, Cyp7a1, Dhcr24, Dhcr7, Ebp, Enpp1, Errfi1, Fabp1, Faxdc2, Fdft1, Fdps,
Fdx1, Fdxr, Fech, Fgfr1, Fgfr4, Fgl1, G6pd2, G6pdx, Gba1, Gba2, Gpr146, Hmgcr, Hmgcs1, Hnf1a, Hsd17b7, Hsd3b7, Idh1, Idh2, Idh3a, Idh3b, Idh3g, Idi1, Il4, Insig1, Insig2,
Lbr, Lcat, Ldlr, Lep, Lepr, Lipa, Lipc, Lipe, Lrp1, Lrp5, Lss, Msmo1, Mttp, Mvd, Mvk, Npc1l1, Nsdhl, Pcsk9, Pctp, Pip4p1, Pmp22, Pmvk, Pon1, Saa1, Sc5d,
Scap, Scarb1, Scp2, Smpd1, Soat1, Soat2, Srebf1, Star, Sult2a1, Sult2a2, Sult2a3, Sult2a4, Sult2a5, Sult2a6, Sult2a7, Sult2a8, Sult2b1, Tm7sf2, Tnfsf4, Tsku

Identifier: GO:1902652
Synonyms: secondary alcohol metabolism
Parent terms: is a alcohol metabolic process
Child terms with annotated genes: isocitrate metabolic process (7); cholesterol metabolic process (111); zymosterol metabolic process (17); vitamin D3 metabolic process (3); secondary alcohol biosynthetic process (35)
